Organism: Nakaseomyces glabratus CBS 138
Source: Gene Ontology annotations
Aspect: cellular component
Evidence codes: IEA electronic annotation

Genes annotated directly (3):
- CAGL0E02783g: part of, IEA
- CAGL0G00902g: part of, IEA
- CAGL0L09130g: part of, IEA

GO term: nuclear pore
A protein complex providing a discrete opening in the nuclear envelope of a eukaryotic cell, where the inner and outer nuclear membranes are joined.
Identifier: GO:0005643
Synonyms: NPC; nuclear pore complex; nucleopore
Parent terms: is a nuclear protein-containing complex; part of nuclear envelope
